TG(14:0/22:4(7Z,10Z,13Z,16Z)/20:4(8Z,11Z,14Z,17Z))
Homo sapiens, Harmonizome dataset HMDB Metabolites of Enzymes

Link: http://www.hmdb.ca/metabolites/HMDB42716
Set type: metabolite
Association: protein-metabolite associations by manual literature curation
Measurement: association by literature curation

Genes (34):
LIPA LIPE APOA1 PNPLA4 LIPC MTTP DGAT1 PLB1 MGLL CETP PNLIPRP1 LIPF CEL CD36 LIPG MOGAT2 CES1 MOGAT3 PNPLA3 CPT1B APOA4 PNLIP APOA5 PNLIPRP2 CPT1A
DGAT2 MOGAT1 APOE SLC27A1 APOB CPT2 P4HB APOC3 LPL
